Gene set: LCAT
Organism: Homo sapiens
Source: Harmonizome dataset MSigDB Cancer Gene Co-expression Modules
Set type: co-expressed gene
Association: gene-gene associations by co-expression of genes across collections of microarray samples
Measurement: gene expression by microarray or RNA-seq
lecithin-cholesterol acyltransferase. This gene encodes the extracellular cholesterol esterifying enzyme, lecithin-cholesterol acyltransferase. The esterification of cholesterol is required for cholesterol transport. Mutations in this gene have been found to cause fish-eye disease as well as LCAT deficiency. [provided by RefSeq, Jul 2008] (NCBI Entrez Gene Database, 3931)
Link: http://www.broadinstitute.org/gsea/msigdb/cards/MORF_LCAT

Genes (253):
ABCC6, ACOX2, ADAM7, ADGRB3, ADH1C, ADH6, AGXT, AHSG, AKAP4, AKR1D1, AKR7A3, ALDH1L1, ALDH4A1, AMBP, ANG, ANGPTL7, ANGPTL8, AP4E1, APCS, APOA1, APOA2, APOC1, APOC2, APOC3, APOC4,
APOF, ARK2N, ART3, ASGR2, ASL, ASTN1, ATF5, ATG4B, ATRNL1, AVP, AVPR1A, BAAT, BHMT, BMPER, BRDT, BTC, C1orf21, C3, C4BPA, C4BPB, C6, C8A, C8G, C9, CBLIF,
CCL19, CD3G, CDHR5, CEBPA, CES1, CES2, CFB, CHRNA3, CIDEB, COX10, CPN2, CRP, CRYBB3, CST5, CUL3, CYP1A2, CYP27A1, CYP2A6, CYP2B6, CYP2C8, CYP2C9, CYP2D6, CYP2E1, CYP4A11, CYP4F11,
CYP4F12, CYP4F2, DCAF4, DCC, DCXR, DKFZP586K1520, DMP1, DOC2A, DOHH, DZIP1, ECHS1, EIF2B1, ELF5, EPHA7, F10, F12, F2, FAH, FAM13C, FETUB, FOXN2, FRK, FSTL4, FTCD, GABRA6,
GAMT, GCNT2, GJB1, GK2, GLRB, GNMT, GPR176, GPR4, GRM7, GRM8, GSTM1, GSTM2, GSTZ1, HAAO, HABP2, HAMP, HCG4, HDAC9, HGFAC, HIPK2, HMGCL, HMGCS2, HOXD9, HP, HPD,
HPN, HPR, HPX, HRG, HSD17B2, HSD17B6, IFNA4, IFT88, IGFALS, IL18RAP, IL9, ITIH1, ITIH3, ITIH4, KCNA3, KCNH1, KHK, KIF1A, KRT37, LCAT, LCT, LRRTM2, MAP3K14, MASP2, MAT1A,
MATN4, MINAR1, MLLT3, MPHOSPH8, MTRF1L, MYBPH, MYH7, NACAD, NEU3, NLE1, NMBR, NNMT, NPY5R, ODF2, OPHN1, OPN1SW, ORM1, ORM2, P2RY6, PCK1, PDCL, PDE6C, PEMT, PHKG2, PIPOX,
PKLR, PON1, PON3, PRM2, PROC, PRORP, PSMD4P1, PTGDR2, PXMP2, RARRES2, RASGRF1, RBM17, RBP4, RDH16, RFPL1S, RFX1, RPGRIP1, RPGRIP1L, SAA4, SARDH, SCN2A, SDS, SEC14L2, SERPINA4, SERPINC1,
SERPIND1, SERPINF2, SERPING1, SLC10A1, SLC16A2, SLC22A1, SLC22A7, SLC25A10, SLC27A5, SLC2A4, SLC38A3, SLCO2A1, SLITRK2, SNUPN, SOX12, SOX3, SPAG8, SPAM1, SPP2, SSX2IP, STARD13, SYT11, TAT, TCF15, TCF21,
TEKT2, TFR2, TKFC, TM4SF5, TMEM176A, TMEM176B, TMPRSS6, TNFSF11, TNNI2, TNNT2, TPH1, TRIM9, TRPC3, TST, UGT2B4, UPB1, VIPR2, VPS41, VTN, WNT1, XPNPEP2, ZFY, ZG16, ZGPAT, ZNF154,
ZNF208, ZNF239, ZNF264
